morphogenesis of a branching structure
Homo sapiens, Gene Ontology annotations

The process in which the anatomical structures of branches are generated and organized. A branch is a division or offshoot from a main stem. Examples in animals would include blood vessels, nerves, lymphatics and other endothelial or epithelial tubes.

Identifier: GO:0001763
Synonyms: branching morphogenesis
Parent terms: is a anatomical structure morphogenesis; is a multicellular organismal process
Child terms with annotated genes: branching morphogenesis of a nerve (3); morphogenesis of a branching epithelium (60)
Aspect: biological process
Evidence codes: IBA biological aspect of ancestor; IEA electronic annotation; IMP mutant phenotype; ISS sequence or structural similarity; TAS traceable author statement

Genes annotated directly (4):
- TGFB1 (transforming growth factor beta 1): involved in, IEA
- FOXF1 (forkhead box F1): involved in, IMP PMID:19500772
- ERMN (ermin): involved in, IBA
- CRIPTO (cripto, EGF-CFC family member): involved in, TAS PMID:10070255

Genes annotated directly: involved in, ISS (4):
NOTCH4 TCF21 FIGNL2 COL13A1

Further genes annotated to more specific terms (60):
- SFRP2 (secreted frizzled related protein 2)
- LHX1 (LIM homeobox 1)
- GDNF (glial cell derived neurotrophic factor)
- SHH (sonic hedgehog signaling molecule)
- RASIP1 (Ras interacting protein 1)
- FGF2 (fibroblast growth factor 2)
- DLL4 (delta like canonical Notch ligand 4)
- HOXD11 (homeobox D11)
- NKX3-1 (NK3 homeobox 1)
- HOXA11 (homeobox A11)
- CASR (calcium sensing receptor)
- FOXD1 (forkhead box D1)
- TBX2 (T-box transcription factor 2)
- WT1 (WT1 transcription factor)
- COL4A1 (collagen type IV alpha 1 chain)
- SOX9 (SRY-box transcription factor 9)
- PKD1 (polycystin 1, transient receptor potential channel interacting)
- MET (MET proto-oncogene, receptor tyrosine kinase)
- MIR16-1 (microRNA 16-1)
- BMP4 (bone morphogenetic protein 4)
- CITED1 (Cbp/p300 interacting transactivator with ED-rich tail 1)
- CTSH (cathepsin H)
- EPHA7 (EPH receptor A7)
- TGFBR2 (transforming growth factor beta receptor 2)
- TMEM59L (transmembrane protein 59 like)
- FGF10 (fibroblast growth factor 10)
- NPNT (nephronectin)
- PKD2 (polycystin 2, transient receptor potential cation channel)
- FGF1 (fibroblast growth factor 1)
- EDNRA (endothelin receptor type A)
- MIR15B (microRNA 15b)
- BTBD7 (BTB domain containing 7)
- NKX2-1 (NK2 homeobox 1)
- SLIT2 (slit guidance ligand 2)
- MKS1 (MKS transition zone complex subunit 1)
- TIE1 (tyrosine kinase with immunoglobulin like and EGF like domains 1)
- PAX8 (paired box 8)
- SIX1 (SIX homeobox 1)
- EPHA2 (EPH receptor A2)
- BMP2 (bone morphogenetic protein 2)
- HS3ST3A1 (heparan sulfate-glucosamine 3-sulfotransferase 3A1)
- NRARP (NOTCH regulated ankyrin repeat protein)
- PAX2 (paired box 2)
- FGFR2 (fibroblast growth factor receptor 2)
- KDR (kinase insert domain receptor)
- HS3ST3B1 (heparan sulfate-glucosamine 3-sulfotransferase 3B1)
- PKHD1 (PKHD1 ciliary IPT domain containing fibrocystin/polyductin)
- GDF2 (growth differentiation factor 2)
- ENG (endoglin)
- SOX8 (SRY-box transcription factor 8)
- NRP1 (neuropilin 1)
- SALL1 (spalt like transcription factor 1)
- PAK1 (p21 (RAC1) activated kinase 1)
- VEGFA (vascular endothelial growth factor A)
- GLI2 (GLI family zinc finger 2)
- CELSR1 (cadherin EGF LAG seven-pass G-type receptor 1)
- DRD2 (dopamine receptor D2)
- SEMA3E (semaphorin 3E)
- CTSZ (cathepsin Z)
- MYC (MYC proto-oncogene, bHLH transcription factor)
